lymphocyte chemotaxis across high endothelial venule
Homo sapiens, Gene Ontology annotations

The movement of a lymphocyte to cross a high endothelial venule in response to an external stimulus.

Identifier: GO:0002518
Parent terms: is a lymphocyte chemotaxis
Aspect: biological process
Evidence codes: ISS sequence or structural similarity

Genes annotated directly (1):
- CXCL13 (C-X-C motif chemokine ligand 13): involved in, ISS
